# intracellular potassium ion homeostasis (GO:0030007)

Organism: Mus musculus
Source: miEAA, GO Annotations indirect mature

microRNAs (30):
mmu-let-7b-5p, mmu-miR-129-5p, mmu-miR-136-5p, mmu-miR-145a-5p, mmu-miR-146a-3p, mmu-miR-146a-5p, mmu-miR-15a-5p, mmu-miR-190a-5p, mmu-miR-24-3p, mmu-miR-26a-5p, mmu-miR-297a-5p, mmu-miR-297b-5p, mmu-miR-297c-5p, mmu-miR-3065-5p, mmu-miR-30e-5p, mmu-miR-324-3p, mmu-miR-329-3p, mmu-miR-362-3p, mmu-miR-425-5p, mmu-miR-466f-3p, mmu-miR-466i-3p, mmu-miR-466m-3p, mmu-miR-466o-3p, mmu-miR-541-5p, mmu-miR-568,
mmu-miR-664-3p, mmu-miR-703, mmu-miR-712-5p, mmu-miR-7b-5p, mmu-miR-9-5p
